# protein insertion into mitochondrial inner membrane from matrix

Organism: Saccharomyces cerevisiae S288C
Source: Gene Ontology annotations
Aspect: biological process
Evidence codes: IBA biological aspect of ancestor; IEA electronic annotation; IGI genetic interaction; IMP mutant phenotype; IPI physical interaction

The process in which a protein is incorporated into the mitochondrial inner membrane from the matrix side. This includes membrane insertion of newly synthesized mitochondrially-encoded proteins, and insertion of nuclear-encoded proteins after their import into the mitochondrial matrix.

Genes annotated directly (9):
- BCS1 (bifunctional AAA family ATPase chaperone/translocase BCS1): involved in, IMP PMID:22017868; IPI with RIP1 PMID:22017868; IBA
- COX18 (membrane insertase COX18): involved in, IGI with MSS2 PMID:11950926; IGI with PNT1 PMID:11950926; IMP PMID:11950926; IPI with COX2 PMID:17452441; 2 more
- MBA1 (Mba1p): involved in, IMP PMID:16601683; IEA; IBA
- MDM38 (ribosome-binding protein MDM38): involved in, IMP PMID:16476776
- MRX15 (Mrx15p): involved in, IGI with MBA1 PMID:30091672
- MSS2 (Mss2p): involved in, IMP PMID:11604502; IGI with COX18 PMID:11950926; IPI with COX18 PMID:11950926; IPI with COX2 PMID:17452441
- OXA1 (membrane insertase OXA1): involved in, IMP PMID:17452441; IMP PMID:9285818; IMP PMID:9428747; IMP PMID:9482871; 1 more
- PNT1 (Pnt1p): involved in, IMP PMID:10490599; IGI with COX18 PMID:11950926; IPI with COX18 PMID:11950926
- YLH47 (Ylh47p): involved in, IMP PMID:16476776

Identifier: GO:0032979
Synonyms: insertion of proteins into the mitochondrial membrane from the inner side; protein insertion into mitochondrial inner membrane from matrix side; protein insertion into mitochondrial membrane from inner side
Parent terms: is a inner mitochondrial membrane organization; is a protein insertion into mitochondrial membrane
